regulation of Golgi organization
Rattus norvegicus, Gene Ontology annotations

Any process that modulates the frequency, rate or extent of Golgi organization.

Identifier: GO:1903358
Synonyms: regulation of Golgi organisation
Parent terms: is a regulation of organelle organization
Regulates: regulates Golgi organization
Child terms with annotated genes: regulation of Golgi inheritance (5)
Aspect: biological process
Evidence codes: IBA biological aspect of ancestor; IEA electronic annotation; IMP mutant phenotype; ISO sequence orthology; ISS sequence or structural similarity

Genes annotated directly (6):
- Rab33b (RAB33B, member RAS oncogene family): involved in, IEA; ISO
- Camsap3 (calmodulin regulated spectrin-associated protein family, member 3): involved in, IEA; ISO
- Dnm2 (dynamin 2): involved in, IMP PMID:20231454
- Armh3 (armadillo-like helical domain containing 3): involved in, IEA; ISO
- Pde4dip (phosphodiesterase 4D interacting protein): involved in, ISS; IBA; ISO
- Camsap2 (calmodulin regulated spectrin-associated protein family, member 2): involved in, ISS; IEA; ISO

Genes annotated directly: involved in, ISO (7):
Ehd3, Usp6nl, Stx18, Rbsn, Akap9, Stx5, Rab43

Shown not to apply (1):
- Myo5a (myosin VA): involved in, ISO

Further genes annotated to more specific terms (5):
- Mapk1 (mitogen activated protein kinase 1)
- Map2k1 (mitogen activated protein kinase kinase 1)
- Map2k2 (mitogen activated protein kinase kinase 2)
- Mapk3 (mitogen activated protein kinase 3)
- ENSRNOG00000067941
